Gene list: neuromuscular synaptic transmission (GO:0007274)
Species: Caenorhabditis elegans
Database: WormEnrichr library GO Biological Process AutoRIF
Set type: genes linked to the term through PubMed papers that mention both

Genes (83):
dgk-1, rep-1, unc-7, ser-2, rab-3, syd-2, cav-1, unc-77, nsf-1, puf-9, lev-1, chc-1, ins-4, nlg-1, skn-1, trp-4, unc-49, snb-1, drn-1, daf-2, unc-47, ykt-6, unc-64, gar-3, stl-1,
unc-68, casy-1, frm-3, unc-63, dpy-23, lig-4, egl-8, nlp-12, acr-12, wsp-1, cav-2, cdc-42, unc-11, unc-36, snt-1, lev-9, exp-1, dyb-1, snpn-1, nca-2, unc-25, goa-1, nrx-1, unc-122, fsn-1,
unc-18, unc-2, unc-5, ckr-2, unc-1, emb-27, ehs-1, unc-9, slo-1, egl-30, rig-3, unc-46, sup-17, avr-15, acr-16, unc-52, epac-1, molo-1, aex-6, eat-5, unc-13, lgc-55, unc-104, aex-1, ins-6,
unc-29, unc-38, egl-19, egl-3, apa-2, cam-1, mbl-1, unc-10
